excitatory postsynaptic potential
Homo sapiens, Harmonizome dataset GO Biological Process Annotations 2025

Link: http://amigo.geneontology.org/amigo/term/GO:0060079
Set type: biological process
Association: gene-biological process associations from curated gene annotations
Measurement: association by literature curation

Genes (22):
AKT1, ARRB2, BEGAIN, CHRFAM7A, CHRNA3, DRD2, GPRIN1, GRID2, GRIN2A, GRIN2B, GRIN2C, GRIN2D, GSK3A, GSK3B, LRRK2, MAPK8IP2, MEF2C, MPP2, NPAS4, NPFF, RAB3GAP1, SLTM
